Factor: let-418 (Protein let-418)
Organism: Caenorhabditis elegans
Source: ChIP-Atlas target genes
Method: ChIP-seq peaks within 1 kb of the transcription start site, averaged over public experiments; at most 1,000 genes are listed

Genes ranked by mean peak score (1000):
frm-5.2, K09B11.4, C55C3.8, ego-2, Y53H1C.3, C26H9A.3, mog-4, tasp-1, rnf-113, K01G5.10, gsox-1, ZK1053.2, C53C11.4, ubc-6, aka-1, B0511.11, K07C5.3, K07C5.13, rpl-35, wee-1.3, Y53C12A.6, Y53C12A.11, Y105C5B.19, ssup-72, col-52,
Y80D4G.2, K08F11.1, algn-7, nhr-87, nhr-146, prx-1, mgrn-1, Y62E10A.3, Y39B6A.5, gstk-1, ZK1307.1, klp-6, nssp-50, nlp-4, unc-82, ZC204.13, cpsf-1, F59C6.18, ZC262.7, C09E7.7, Y51B9A.5, Y53F4B.26, Y53F4B.7, B0284.3, Y73F8A.14,
clec-9, Y8A9A.2, rpa-2, T01A4.9, trf-2, his-24, set-21, rpl-7A, elks-1, T08D2.6, lin-36, Y116F11A.3, xxxp-1, Y119C1B.10, D1007.15, Y47H10A.4, Y54B9A.1, AH10.2, cox-6B, nduc-2, Y71H2AM.20, Y54F10BM.9, set-16, drr-2, sec-61.G,
F32D8.7, F32D8.13, Y57G11C.8, lin-46, R186.8, R186.3, Y41E3.13, iff-2, F54C9.14, C06H5.14, tbc-14, rpl-3, spcs-3, K12H4.5, K12H4.3, M162.15, pigw-1, cbs-2, cdc-48.1, fbxo-11.2, Y62H9A.7, K08D8.6, K08D8.1, K11H12.8, phip-1,
cids-2, lgc-46, ugt-34, tut-2, rps-3A, ifet-1, zen-4, F39E9.14, rpl-15, K11H12.1, C55A6.10, C55A6.1, serp-1.1, mrpl-37, lin-38, rab-5, nmat-2, dpy-21, cox-5A, cacn-1, Y71A12B.12, C25F9.13, W04A8.6, Y39B6A.43, cgh-1,
C07H6.9, sap-140, dys-1, rpl-13A, lias-1, col-40, cdh-1, mai-2, F37D6.3, F28H1.5, mus-101, gvd-1, cmtr-1, mek-5, C37A2.8, sym-4, lin-23, gpa-1, ZC262.4, ufd-2, col-72, Y43F8C.11, pde-1, srz-97, clec-57,
mrps-28, smr-1, Y39B6A.3, Y41D4A.6, Y41D4A.4, F13H8.8, rps-15, F36A2.9, B0205.9, pck-2, Y73F8A.15, F55A11.6, rpl-18A, cyc-2.1, Y17G9B.5, F13H8.2, sre-47, ZC13.1, kcnl-1, F33H2.8, F33H2.3, hmg-20, snx-1, ptc-3, prp-19,
emb-1, K10D2.5, rif-1.1, F11E6.10, F54D12.9, Y17D7B.3, Y17D7B.2, rps-28, Y41D4B.4, T25D1.3, trap-2, ile-2, imb-3, lin-17, dot-1.1, Y53G8B.1, eelo-2, Y48G1C.8, mecr-2, Y105C5A.1272, Y105C5A.1268, mcrs-1, atp-1, smi-1, ndk-1,
cert-1, Y55F3AM.5, vamp-8, nhr-141, sre-21, fbxa-77, fbxa-76, trap-1, cnk-1, gly-4, chmp-7, fbxa-75, B0546.4, F36A2.7, F20D12.12, ZK973.11, ZK973.1, F13C5.2, ztf-7, nep-18, rpl-12, lin-54, nhr-80, H10E21.1, unc-84,
spat-2, atf-6, snf-6, rps-16, mut-15, fib-1, mtg-1, tmed-10, mcm-3AP, wago-4, Y22D7AR.3, F58G1.2, ttc-7, josd-1, adm-2, tba-1, cox-5B, dlk-1, T04B8.1, zig-11, ints-8, rpl-10a, Y71F9AL.9, tag-340, nhl-2,
hmp-1, his-68, his-67, alg-5, gmeb-1, vps-39, Y49F6B.19, dpy-22, rnh-2, dpy-30, rpl-11.2, R148.5, pdl-1, mak-2, jtr-1, Y77E11A.7, nmy-2, sfxn-1.2, lir-3, ddx-35, T02E1.2, T24B8.3, ppm-2, chd-3, C04A11.5,
fbxb-100, trm-61A, R12B2.7, ZK1248.17, H41C03.3, hsp-3, Y87G2A.18, Y87G2A.1, Y20F4.8, C15H9.5, pak-2, C45B11.9, C45B11.8, rga-8, hst-6, Y60A3A.19, brc-1, C08E8.10, slrp-1, cisd-3.2, rpl-37A, bop-1, emb-4, mmab-1, czw-1,
rab-18, par-2, kbp-4, usp-48, F30A10.9, che-14, dpy-27, maa-1, C18D11.3, ptr-22, ztf-17, rps-20, pdhb-1, ekl-4, dyf-3, sucl-1, gex-3, tag-294, ari-1.4, ztf-20, scpl-3, madd-3, hyl-2, nhr-247, K05F1.6,
C09E9.1, dnj-15, Y32G9A.3, T16G1.9, T16G1.18, F10D7.5, lelo-2, mrps-7, Y57G11C.3, imp-2, enpl-1, selt-1.1, Y61B8B.3, C46F11.4, dhs-24, plrg-1, F16B12.6, C14B9.3, spd-5, npp-6, coel-1, atg-3, Y55F3AM.9, atg-9, seip-1,
K04F10.7, let-418, mtm-5, Y34B4A.7, lmp-1, eat-16, unc-85, Y18D10A.4, Y22D7AL.4, mec-6, jip-1, pcyt-2.1, Y48C3A.20, erd-2.1, T22C1.11, cyn-8, B0348.10, lnkn-1, famh-136, sld-2, larp-5, F02E11.7, sms-3, mig-38, F40F11.3,
trd-1, dnj-5, cnc-7, lin-42, R148.7, glb-30, thoc-7, nbet-1, mrps-25, epg-7, Y59E9AL.36, gla-3, dhs-3, try-3, R11A5.6, pin-2, unc-112, lsy-2, ubr-5, pdi-6, F29D10.1, C02F5.12, pbs-6, set-25, Y37H2A.12,
snx-13, T22C1.1, srh-128, swsn-1, acs-13, C29F9.8, pqn-87, swsn-7, snrp-40.1, F08G12.3, hpo-29, tmbi-4, par-6, cnb-1, F55C10.5, F37C4.6, clec-126, best-9, mau-2, taf-3, lin-7, Y54G11A.9, Y54G11A.17, elof-1, mrpl-15,
ile-1, dpy-23, cku-80, R07E5.7, ife-3, srp-7, ZK858.6, alg-2, mrp-5, cye-1, snt-5, gcy-35, crt-1, Y97E10C.1, C12D5.10, puf-9, atat-2, Y105C5A.15, ccep-135, mfsd-13.1, imb-1, cec-1, atx-2, ecps-1, npp-20,
hxk-3, xnp-1, smgl-2, Y39G8B.2, Y113G7B.15, gcy-33, fbxa-90, cpr-9, pdi-1, C14B1.2, txdc-9, snr-4, popl-1, mrps-17, rbr-2, clec-104, ckb-3, ciao-1, tag-342, eef-2, col-103, clsp-1, immp-1, gbf-1, C52B9.4,
M70.1, F46H5.2, rps-27, pabp-2, nhx-8, marc-3, cfim-2, picd-1, vps-72, C17E4.11, eif-3.I, abtm-1, W03D8.3, ska-3, ruvb-1, rps-12, prmt-9, gst-27, gst-26, Y39B6A.41, pes-4, T26A8.4, pdtf-1, mdt-26, ift-43,
fut-3, pqn-21, his-72, lig-1, C29A12.1, Y32B12B.2, Y32B12B.1, ntl-11, C18B2.4, fbxb-106, dip-2, cpz-1, wts-1, T20F10.2, agns-1, mrpl-46, phf-34, dcs-1, bag-1, Y69H2.17, cdk-11.2, aipl-1, C39B5.6, bath-20, madf-9,
fre-1, atp-3, F27C1.2, rbx-1, ZK287.7, ZK228.3, Y116F11B.8, nhr-241, nipa-1, uev-1, epg-9, F39B2.3, rpl-19, age-1, T22H2.4, him-6, mig-5, cdc-73, cct-1, arp-1, slc-17.6, sur-2, hinf-1, pcrg-1, E04F6.6,
met-1, C43E11.12, C06A6.2, ttll-4, rps-23, dpm-3, Y57G11C.1130, fbxa-83, C24H10.2, Y53G8AM.8, zipt-11, rpa-4, exc-14, lsm-6, kin-29, Y39B6A.29, srh-246, clec-150, C05G5.7, sec-15, rpl-5, col-38, C28G1.2, mks-1, crml-1,
ceh-92, Y66D12A.6, tgt-2, ubc-9, mrck-1, F29B9.7, F29B9.5, ostb-1, ltd-1, efl-1, ceh-39, T26C11.9, nhr-32, T04D3.5, eel-1, C28G1.10, ubh-4, algn-6, sms-2, nstp-10, his-37, his-35, bet-2, arr-1, C50F4.6,
vha-3, vha-11, Y38F2AL.12, lem-4, ZC506.1, Y55F3BR.11, T27A3.8, R07H5.16, smg-8, K04B12.2, spe-19, pqn-53, gtf-2F2, rpn-11, K07D4.2, nrde-2, atad-3, vab-19, let-70, klc-1, atg-7, F38B7.3, F38B7.17, usp-39, egas-1,
npp-18, Y53G8AL.4, Y37E11AM.2, Y32H12A.8, W03A5.2, tmem-120, Y73F8A.13, Y73F8A.12, C08G5.7, unc-37, mep-1, aakg-5, kin-19, ZK1321.4, W02D3.4, W02D3.13, spat-3, polk-1, nhr-255, mdt-27, gpr-1, fdgt-1, abcf-2, T27E9.2, tag-30,
let-92, ech-2, cept-2, cebp-1, hrpk-1, egg-4, T20F5.7, twk-5, rps-24, rpl-22, ify-1, col-63, K12H4.6, C09E7.4, stau-1, sec-22, sars-2, ppat-1, cah-1, dhhc-9, F10E7.5, C08E8.6, mek-1, supr-1, dnj-28,
atg-18, his-42, F08G2.4, srpa-72, ntl-4, snu-13, F08D12.12, npp-27, C49H3.4, snx-17, ZK228.10, R05C11.4, srx-93, fce-2, F48F5.8, rpl-14, Y75B12B.11, tag-77, mes-6, cks-1, W10D9.3, C09G4.4, suca-1, pbs-3, zwl-1,
lin-13, apa-2, slcr-46.2, rab-7, mex-1, W03C9.5, rbpl-1, gln-3, mdt-22, glit-1, dnj-14, clpp-1, C18B12.4, sru-47, T08G5.3, rps-15A, reps-1, polh-1, isp-1, islo-1, gon-4, coa-5, car-1, hrpf-1, H14E04.3,
Y116F11B.13, best-13, Y17G7B.12, F09E5.8, myrf-1, egl-4, F22D3.4, ztf-3, ahsa-1, T26E3.4, C01G10.7, rimb-1, ehbp-1, fahd-1, ZK688.5, Y20F4.4, spcs-2, rpl-6, mrg-1, C02F12.8, pqn-51, K11D12.14, tim-1, Y75B8A.23, tub-2,
micu-1, Y71G12A.5, Y67H2A.2, npp-14, eef-1G, ctf-4, cel-1, F42F12.14, unc-31, ears-2, drap-1, aagr-3, uncp-18, ttm-5, rpl-28, mrpl-49, ash-2, nosr-1, rab-6.1, memb-1, eif-2Bgamma, ZC8.6, best-8, tram-1, C24F3.2,
glr-6, K02C4.2, zip-1, fum-1, F17E5.2, xpf-1, tars-1, kel-1, ivph-3, hgap-1, swsn-4, spo-11, enu-3.1, smrd-1, rae-1, F08G2.8, sptf-3, snpn-1, spds-1, dmd-3, Y46G5A.47, Y46G5A.18, C03A3.2, tag-115, pcaf-1,
nhr-47, his-62, his-61, eif-3.G, dnj-19, akt-2, hgap-2, egl-30, F47D12.9, C53H9.4, zyg-1, tbc-9, spe-6, seld-1, sam-4, ddl-1, Y66D12A.21, K02E2.11, usp-4, F59E12.17, hil-2, egg-5, hil-3, nmt-1, vha-12,
ril-1, hda-1, Y51A2B.16, grk-1, sre-23, mpk-2, unc-115, lgl-1, acly-2, R119.3, Y39B6A.27, daf-19, knl-1, C02F5.2, C02F5.10, lin-59, chst-1, M02B1.3, F58F12.1, C41C4.9, C09G9.1, Y97E10AR.6, spc-1, sre-40, snf-10,
C47G2.4, unc-58, dnbp-1, F10E9.3, parn-2, ergi-3, Y38F2AR.3, row-1, pqn-39, kin-10, dnj-11, F38A5.2, rsp-7, F22D6.9, F22D6.8, txdc-12.1, tmem-208, ran-4, nduf-9, syd-2, pgk-1, irld-50, irld-49, eat-6, T13C5.6,
C14F11.7, pfn-2, lin-8, lido-13, madf-2, lec-12, fbxa-219, ceh-74, F42F12.11, vdac-1, irld-66, R05G6.5, F37F2.2, otub-2, vha-8, cbp-1, C44C10.11, C17H12.2, pix-1, C54E4.5, Y59C2A.1, crh-1, syp-4, H27M09.5, slc-30A9,
sftd-3, Y53G8AL.3, ndub-3, sec-62, ucr-2.1, nmat-1, Y39B6A.37, rab-19, Y62E10A.23, Y62E10A.20, pph-4.1, hmit-1.1, Y75B8A.31, R07E4.5, R07E4.3, Y43F8B.20, rps-17, idh-2, apd-3, C34F6.7, C34F6.5, col-181, Y51A2D.21, vha-1, sqv-3,
tre-1, sax-1, dad-1, atgp-1, T04D3.8, tmem-24, R11G1.2, ept-1, mcm-4, Y39G10AR.32, nhr-48, abl-1, soem-1, nsun-1, hecw-1, F53H1.3, elmd-1, erfa-3, D2005.4, D2005.3, Y40C7B.4, sna-2, T13F2.6, chup-1, unc-14,
ostd-1, gsy-1, fust-1, tag-325, png-1, mig-32, dos-1, Y77E11A.12, smrn-1, R05D7.3, F11A10.6, lin-15B, gmn-1, Y75B8A.19, Y75B8A.18, attf-2, F09G2.2, C03H5.3, npp-2, mei-1, gcy-19, vps-37, rbm-3.2, rbm-3.1, C15H9.4,
sem-5, hlh-11, C30G4.4, eif-3.J, ubql-1, pdi-3, Y48E1B.3, tsen-34, Y67D2.5, gpr-158, glp-4, cblc-1, ZK546.2, ZK546.19, duxl-1, ZC204.14, pqn-94, bmy-1, Y17G7B.8, F09E5.11, C09B9.7, cnx-1, cct-7, T10B5.4, chd-7
